Organism: Homo sapiens
Source: miEAA, miRTarBase mature

microRNAs (4):
- hsa-miR-155-5p
- hsa-miR-181b-5p
- hsa-miR-30a-5p
- hsa-miR-30b-5p

microRNA set: CAT
